Relations of Homo sapiens IKZF4 in curated interaction databases, through Pathway Commons

IKZF4 interacts with AHCYL2 (BioGRID) [PMID 33961781]; APPBP2 (BioGRID) [PMID 33961781]; CDC7 (IntAct/BioGRID) [PMID 32296183]; CEP135 (IntAct) [PMID 35709258]; CHD4 (BioGRID/HPRD) [PMID 12015313]; CRTAP (BioGRID) [PMID 33961781]; CSNK1D (IntAct/BioGRID) [PMID 32296183]; CTBP1 (BioGRID) [PMID 12444977]; EPB41L5 (BioGRID) [PMID 33961781]; FHL2 (IntAct/BioGRID) [PMID 18255255]; FOXK2 (BioGRID) [PMID 33961781]; FOXP3 (BioGRID) [PMID 19696312]; HDAC2 (BioGRID/HPRD) [PMID 12015313]; HDAC4 (BioGRID) [PMID 12015313]; HDAC5 (BioGRID) [PMID 12015313]; HDAC7 (BioGRID) [PMID 12015313]; IKZF1 (IntAct/BioGRID/HPRD) [PMID 10218586, 10978333, 28514442, 33961781]; IKZF2 (HPRD) [PMID 10978333]; IKZF3 (IntAct/BioGRID/HPRD) [PMID 10978333, 26186194, 28514442, 33961781]; IKZF5 (IntAct/BioGRID/HPRD) [PMID 10978333, 28514442, 33961781]; MCRS1 (IntAct/BioGRID) [PMID 32296183]; MOB1A (IntAct/BioGRID) [PMID 32296183]; MOB3C (IntAct/BioGRID) [PMID 32296183]; NFKBIA (IntAct/BioGRID) [PMID 18255255]; NRG1 (BIND/HPRD) [PMID 15494726].
IKZF4 interacts with OBSL1 (BioGRID) [PMID 33961781]; OSCP1 (BioGRID) [PMID 33961781]; P3H1 (BioGRID) [PMID 33961781]; SIN3A (BioGRID/HPRD) [PMID 12015313]; SIN3B (BioGRID/HPRD) [PMID 12015313]; TCAF1 (IntAct/BioGRID) [PMID 32296183]; TCEA2 (IntAct/BioGRID) [PMID 32296183]; TXK (IntAct/BioGRID) [PMID 32296183]; WDR54 (BioGRID) [PMID 33961781]; ZNF225 (BioGRID) [PMID 33961781]; ZNF74 (BioGRID) [PMID 33961781].
IKZF4 is in a complex with NRG1 (CORUM) [PMID 15494726].